Kinase: CDK16 (cyclin dependent kinase 16)
Organism: Homo sapiens
Source: KEA3, PhosD.All library
Content: substrates predicted by PhosD

Predicted substrates (118):
PTPN6 STAT5A LYN DYRK1B ARHGAP32 ERBB3 NPHP1 PDPK1 ABL1 PEAK1 RET INPPL1 DYRK1A TNK2 PIK3CD INSR SOCS2 STAT5B PIK3R3 IGF1R CDK5 GRB2 FGFR3 CDK2 KIT
WEE1 MAP4K5 UBASH3B PIK3CB RIN3 NCK1 ZAP70 SRC NEDD9 DLG3 PTK2B UBASH3A CBLC CD2AP SH3KBP1 ABL2 MAP4K1 MET ABI1 BCAR1 EPHB2 PDGFRB BUB1 STAP1 JAK2
PIK3C2B MAPK6 PIK3CA CASS4 MYO7A GSK3B CBL PIK3R2 PDGFRA PIK3R1 PRKAR1A CSNK2A2 SORBS1 CBLB NUAK1 MAP3K4 ERBB4 BMX CRKL PRKCD RASA1 PTK2 PRKACA SHC1 SKAP2
NTRK1 SHANK2 MAPK4 CDK16 DOCK3 SHANK3 TP53BP2 JAK1 SORBS2 TLN1 FYN ASAP2 EGFR MAPK8 MATK EPHB3 SOCS1 FLT1 EPHA3 PTPN4 LCK FGFR1 DOCK1 KDR CRK
JAK3 ASAP1 EPB41L3 SYK ERBB2 PRKX STAT3 DLG4 EFS VAV1 SHB NCKIPSD PTPN11 PRKAR1B CDK4 PRKACB WNK1 SH2D3C
